# endoplasmic reticulum to Golgi vesicle-mediated transport

Organism: Candida tropicalis MYA-3404
Source: Gene Ontology annotations
Aspect: biological process
Evidence codes: IEA electronic annotation

The directed movement of substances from the endoplasmic reticulum (ER) to the Golgi, mediated by COP II vesicles. Small COP II coated vesicles form from the ER and then fuse directly with the cis-Golgi. Larger structures are transported along microtubules to the cis-Golgi.

Genes annotated directly: acts upstream of or within, IEA (15):
CTRG_02389, CTRG_05082, CTRG_04619, CTRG_03808, TRS20, CTRG_05815, SAR1, SEC18, CTRG_05064, CTRG_05081, SEC23, YPT1, SEC24, CTRG_01189, CTRG_02551

Identifier: GO:0006888
Synonyms: anterograde (ER to Golgi) transport; anterograde transport, endoplasmic reticulum to Golgi; anterograde transport, ER to Golgi; anterograde vesicle-mediated transport, endoplasmic reticulum to Golgi; anterograde vesicle-mediated transport, ER to Golgi; endoplasmic reticulum to Golgi transport
Parent terms: is a intracellular transport; is a Golgi vesicle transport
